Organism: Mus musculus
Source: Alliance of Genome Resources disease annotations
Evidence codes: IEA electronic annotation

Associated genes (1):
- Spag17 (sperm associated antigen 17): implicated via orthology, IEA based on SPAG17 (Hsa)

Disease: spermatogenic failure 55
A spermatogenic failure characterized by male infertility due to asthenozoospermia, with severely reduced sperm motility that has material basis in homozygous or compound heterozygous mutation in the SPAG17 gene on chromosome 1p12.
Identifier: DOID:0112337
Synonyms: SPAG17-RELATED CONDITION; SPGF55
Parent terms: is a autosomal recessive disease; is a spermatogenic failure
